Organism: Homo sapiens
Source: Enrichr library Jensen DISEASES
Set type: genes associated with a disease
Resource: http://diseases.jensenlab.org/

Genes (11):
- DERL1 (derlin 1)
- LRP6 (LDL receptor related protein 6)
- AMY1C (amylase alpha 1C)
- PYDC1 (pyrin domain containing 1)
- AMY1B (amylase alpha 1B)
- TRPV1 (transient receptor potential cation channel subfamily V member 1)
- NUTF2 (nuclear transport factor 2)
- TSR1 (TSR1 ribosome maturation factor)
- RGS3 (regulator of G protein signaling 3)
- SHPK (sedoheptulokinase)
- AMY1A (amylase alpha 1A)

Set: Sick building syndrome
